# inclusion body myopathy with early-onset Paget disease of bone with or without frontotemporal dementia 1

Organism: Xenopus tropicalis
Source: Alliance of Genome Resources disease annotations
Evidence codes: IEA electronic annotation

An inclusion body myopathy with Paget disease of bone and frontotemporal dementia that has material basis in heterozygous mutation in VCP on chromosome 9p13.3.

Associated genes (1):
- vcp (valosin containing protein): implicated via orthology, IEA based on TER94 (Dme), VCP (Hsa)

Identifier: DOID:0111385
Synonyms: IBMPFD1; inclusion body myopathy with early-onset Paget disease with or without frontotemporal dementia 1; INCLUSION BODY MYOPATHY WITH PAGET DISEASE OF BONE AND FRONTOTEMPORAL DEMENTIA TYPE 1; MSP1; multisystem proteinopathy 1
Parent terms: is a autosomal dominant disease; is a inclusion body myopathy with Paget disease of bone and frontotemporal dementia
